microRNA set: protein phosphatase binding (GO:0019903)
Species: Homo sapiens
Database: miEAA, GO Annotations indirect mature

microRNAs (1179):
hsa-let-7a-3p, hsa-let-7a-5p, hsa-let-7b-3p, hsa-let-7b-5p, hsa-let-7c-5p, hsa-let-7d-5p, hsa-let-7e-5p, hsa-let-7f-1-3p, hsa-let-7f-2-3p, hsa-let-7f-5p, hsa-let-7g-5p, hsa-let-7i-5p, hsa-miR-1-3p, hsa-miR-1-5p, hsa-miR-100-5p, hsa-miR-101-3p, hsa-miR-103a-2-5p, hsa-miR-103a-3p, hsa-miR-106a-5p, hsa-miR-106b-3p, hsa-miR-106b-5p, hsa-miR-107, hsa-miR-10a-3p, hsa-miR-10a-5p, hsa-miR-10b-5p,
hsa-miR-1178-3p, hsa-miR-1178-5p, hsa-miR-1180-3p, hsa-miR-1180-5p, hsa-miR-1181, hsa-miR-1182, hsa-miR-1183, hsa-miR-1185-1-3p, hsa-miR-1185-2-3p, hsa-miR-1185-5p, hsa-miR-1202, hsa-miR-1204, hsa-miR-1207-5p, hsa-miR-1208, hsa-miR-122-5p, hsa-miR-1224-3p, hsa-miR-1225-3p, hsa-miR-1226-3p, hsa-miR-1227-3p, hsa-miR-1228-3p, hsa-miR-122b-5p, hsa-miR-1231, hsa-miR-1233-3p, hsa-miR-1234-3p, hsa-miR-1236-3p,
hsa-miR-1237-3p, hsa-miR-124-3p, hsa-miR-124-5p, hsa-miR-1245a, hsa-miR-1245b-3p, hsa-miR-1247-3p, hsa-miR-1250-3p, hsa-miR-1251-5p, hsa-miR-1253, hsa-miR-1255a, hsa-miR-1255b-5p, hsa-miR-1257, hsa-miR-125a-3p, hsa-miR-125a-5p, hsa-miR-125b-1-3p, hsa-miR-125b-2-3p, hsa-miR-125b-5p, hsa-miR-126-3p, hsa-miR-126-5p, hsa-miR-1260a, hsa-miR-1260b, hsa-miR-1262, hsa-miR-1264, hsa-miR-1265, hsa-miR-1266-5p,
hsa-miR-1267, hsa-miR-127-5p, hsa-miR-1275, hsa-miR-1276, hsa-miR-1277-5p, hsa-miR-1279, hsa-miR-128-3p, hsa-miR-1281, hsa-miR-1283, hsa-miR-1285-3p, hsa-miR-1287-3p, hsa-miR-1288-5p, hsa-miR-129-5p, hsa-miR-1292-3p, hsa-miR-1293, hsa-miR-1294, hsa-miR-1295b-5p, hsa-miR-1296-5p, hsa-miR-1297, hsa-miR-1299, hsa-miR-1301-3p, hsa-miR-1303, hsa-miR-1304-5p, hsa-miR-1305, hsa-miR-130a-3p,
hsa-miR-130b-3p, hsa-miR-130b-5p, hsa-miR-132-3p, hsa-miR-1321, hsa-miR-1323, hsa-miR-133a-3p, hsa-miR-133a-5p, hsa-miR-133b, hsa-miR-1343-3p, hsa-miR-1343-5p, hsa-miR-135a-5p, hsa-miR-135b-3p, hsa-miR-135b-5p, hsa-miR-136-3p, hsa-miR-136-5p, hsa-miR-137-3p, hsa-miR-138-2-3p, hsa-miR-138-5p, hsa-miR-139-3p, hsa-miR-139-5p, hsa-miR-140-3p, hsa-miR-140-5p, hsa-miR-141-3p, hsa-miR-141-5p, hsa-miR-142-3p,
hsa-miR-142-5p, hsa-miR-143-3p, hsa-miR-143-5p, hsa-miR-144-3p, hsa-miR-144-5p, hsa-miR-145-5p, hsa-miR-1468-3p, hsa-miR-146a-5p, hsa-miR-146b-5p, hsa-miR-148a-3p, hsa-miR-148a-5p, hsa-miR-148b-3p, hsa-miR-149-3p, hsa-miR-149-5p, hsa-miR-150-3p, hsa-miR-150-5p, hsa-miR-152-3p, hsa-miR-153-3p, hsa-miR-153-5p, hsa-miR-155-5p, hsa-miR-15a-5p, hsa-miR-15b-5p, hsa-miR-16-2-3p, hsa-miR-16-5p, hsa-miR-17-5p,
hsa-miR-181a-2-3p, hsa-miR-181a-5p, hsa-miR-181b-2-3p, hsa-miR-181b-3p, hsa-miR-181b-5p, hsa-miR-181c-5p, hsa-miR-181d-5p, hsa-miR-182-5p, hsa-miR-1825, hsa-miR-1827, hsa-miR-183-3p, hsa-miR-183-5p, hsa-miR-186-3p, hsa-miR-186-5p, hsa-miR-187-5p, hsa-miR-188-3p, hsa-miR-188-5p, hsa-miR-18a-5p, hsa-miR-18b-5p, hsa-miR-1909-3p, hsa-miR-1909-5p, hsa-miR-190a-3p, hsa-miR-190a-5p, hsa-miR-191-3p, hsa-miR-1910-3p,
hsa-miR-1912-3p, hsa-miR-1913, hsa-miR-1914-3p, hsa-miR-1915-3p, hsa-miR-1915-5p, hsa-miR-192-5p, hsa-miR-193a-3p, hsa-miR-193b-3p, hsa-miR-194-5p, hsa-miR-195-3p, hsa-miR-195-5p, hsa-miR-196a-3p, hsa-miR-196a-5p, hsa-miR-196b-5p, hsa-miR-197-3p, hsa-miR-1972, hsa-miR-1976, hsa-miR-198, hsa-miR-199a-3p, hsa-miR-19a-3p, hsa-miR-19a-5p, hsa-miR-19b-1-5p, hsa-miR-19b-2-5p, hsa-miR-19b-3p, hsa-miR-200a-3p,
hsa-miR-200a-5p, hsa-miR-200b-3p, hsa-miR-200c-3p, hsa-miR-202-3p, hsa-miR-203a-3p, hsa-miR-203a-5p, hsa-miR-203b-3p, hsa-miR-203b-5p, hsa-miR-204-5p, hsa-miR-205-5p, hsa-miR-2052, hsa-miR-206, hsa-miR-208a-3p, hsa-miR-208a-5p, hsa-miR-208b-3p, hsa-miR-208b-5p, hsa-miR-20a-5p, hsa-miR-20b-5p, hsa-miR-21-3p, hsa-miR-21-5p, hsa-miR-210-5p, hsa-miR-211-3p, hsa-miR-211-5p, hsa-miR-2110, hsa-miR-2113,
hsa-miR-2114-5p, hsa-miR-2116-5p, hsa-miR-212-3p, hsa-miR-212-5p, hsa-miR-214-3p, hsa-miR-215-3p, hsa-miR-215-5p, hsa-miR-216a-3p, hsa-miR-218-1-3p, hsa-miR-218-2-3p, hsa-miR-218-5p, hsa-miR-219a-2-3p, hsa-miR-219a-5p, hsa-miR-219b-3p, hsa-miR-219b-5p, hsa-miR-22-5p, hsa-miR-221-3p, hsa-miR-221-5p, hsa-miR-222-3p, hsa-miR-223-3p, hsa-miR-223-5p, hsa-miR-2276-3p, hsa-miR-2276-5p, hsa-miR-2278, hsa-miR-2355-5p,
hsa-miR-2392, hsa-miR-23a-3p, hsa-miR-23a-5p, hsa-miR-23b-3p, hsa-miR-23b-5p, hsa-miR-24-3p, hsa-miR-2467-3p, hsa-miR-25-5p, hsa-miR-2682-3p, hsa-miR-26a-5p, hsa-miR-26b-3p, hsa-miR-26b-5p, hsa-miR-27a-3p, hsa-miR-27a-5p, hsa-miR-27b-3p, hsa-miR-27b-5p, hsa-miR-2861, hsa-miR-296-3p, hsa-miR-296-5p, hsa-miR-297, hsa-miR-299-3p, hsa-miR-29a-3p, hsa-miR-29a-5p, hsa-miR-29b-1-5p, hsa-miR-29b-3p,
hsa-miR-29c-5p, hsa-miR-300, hsa-miR-301a-3p, hsa-miR-301b-3p, hsa-miR-302a-3p, hsa-miR-302a-5p, hsa-miR-302b-3p, hsa-miR-302b-5p, hsa-miR-302c-3p, hsa-miR-302d-3p, hsa-miR-302d-5p, hsa-miR-302e, hsa-miR-302f, hsa-miR-3064-3p, hsa-miR-3064-5p, hsa-miR-3065-5p, hsa-miR-3074-3p, hsa-miR-3074-5p, hsa-miR-30a-3p, hsa-miR-30a-5p, hsa-miR-30b-5p, hsa-miR-30c-2-3p, hsa-miR-30c-5p, hsa-miR-30d-3p, hsa-miR-30d-5p,
hsa-miR-30e-3p, hsa-miR-30e-5p, hsa-miR-31-5p, hsa-miR-3120-3p, hsa-miR-3123, hsa-miR-3125, hsa-miR-3126-3p, hsa-miR-3128, hsa-miR-3130-5p, hsa-miR-3133, hsa-miR-3135b, hsa-miR-3137, hsa-miR-3140-3p, hsa-miR-3144-3p, hsa-miR-3147, hsa-miR-3148, hsa-miR-3149, hsa-miR-3150a-3p, hsa-miR-3151-5p, hsa-miR-3152-5p, hsa-miR-3154, hsa-miR-3155a, hsa-miR-3155b, hsa-miR-3156-3p, hsa-miR-3160-3p,
hsa-miR-3162-3p, hsa-miR-3163, hsa-miR-3164, hsa-miR-3165, hsa-miR-3175, hsa-miR-3176, hsa-miR-3178, hsa-miR-3179, hsa-miR-3183, hsa-miR-3185, hsa-miR-3187-5p, hsa-miR-3188, hsa-miR-3189-5p, hsa-miR-3190-5p, hsa-miR-3191-3p, hsa-miR-3199, hsa-miR-32-3p, hsa-miR-32-5p, hsa-miR-3202, hsa-miR-320a-3p, hsa-miR-323a-3p, hsa-miR-323a-5p, hsa-miR-324-3p, hsa-miR-324-5p, hsa-miR-329-3p,
hsa-miR-329-5p, hsa-miR-331-3p, hsa-miR-335-3p, hsa-miR-335-5p, hsa-miR-337-3p, hsa-miR-339-5p, hsa-miR-33a-5p, hsa-miR-33b-3p, hsa-miR-33b-5p, hsa-miR-340-5p, hsa-miR-342-3p, hsa-miR-34a-3p, hsa-miR-34a-5p, hsa-miR-34b-3p, hsa-miR-34b-5p, hsa-miR-34c-3p, hsa-miR-34c-5p, hsa-miR-3529-3p, hsa-miR-3605-5p, hsa-miR-3609, hsa-miR-361-3p, hsa-miR-361-5p, hsa-miR-3611, hsa-miR-3612, hsa-miR-3613-3p,
hsa-miR-3616-3p, hsa-miR-3617-5p, hsa-miR-3619-5p, hsa-miR-362-3p, hsa-miR-3620-3p, hsa-miR-3621, hsa-miR-3622b-5p, hsa-miR-363-5p, hsa-miR-3652, hsa-miR-3658, hsa-miR-3659, hsa-miR-365a-5p, hsa-miR-365b-5p, hsa-miR-3662, hsa-miR-3663-5p, hsa-miR-3664-3p, hsa-miR-3664-5p, hsa-miR-3666, hsa-miR-367-5p, hsa-miR-3671, hsa-miR-3672, hsa-miR-3674, hsa-miR-3679-3p, hsa-miR-3679-5p, hsa-miR-3680-3p,
hsa-miR-3681-3p, hsa-miR-3688-5p, hsa-miR-3689d, hsa-miR-369-3p, hsa-miR-3690, hsa-miR-3691-5p, hsa-miR-370-3p, hsa-miR-371a-5p, hsa-miR-371b-3p, hsa-miR-371b-5p, hsa-miR-372-3p, hsa-miR-372-5p, hsa-miR-373-3p, hsa-miR-373-5p, hsa-miR-374a-3p, hsa-miR-374a-5p, hsa-miR-374b-3p, hsa-miR-374b-5p, hsa-miR-375-3p, hsa-miR-376a-3p, hsa-miR-376a-5p, hsa-miR-376c-3p, hsa-miR-377-5p, hsa-miR-378a-5p, hsa-miR-379-3p,
hsa-miR-379-5p, hsa-miR-380-3p, hsa-miR-381-3p, hsa-miR-383-3p, hsa-miR-383-5p, hsa-miR-3908, hsa-miR-3909, hsa-miR-3912-5p, hsa-miR-3913-3p, hsa-miR-3915, hsa-miR-3916, hsa-miR-3917, hsa-miR-3918, hsa-miR-3919, hsa-miR-3922-3p, hsa-miR-3924, hsa-miR-3926, hsa-miR-3927-3p, hsa-miR-3928-3p, hsa-miR-3928-5p, hsa-miR-3929, hsa-miR-3934-3p, hsa-miR-3934-5p, hsa-miR-3941, hsa-miR-3942-3p,
hsa-miR-3942-5p, hsa-miR-3943, hsa-miR-3972, hsa-miR-3973, hsa-miR-409-3p, hsa-miR-410-3p, hsa-miR-410-5p, hsa-miR-411-3p, hsa-miR-421, hsa-miR-423-5p, hsa-miR-424-3p, hsa-miR-424-5p, hsa-miR-425-5p, hsa-miR-4252, hsa-miR-4254, hsa-miR-4255, hsa-miR-4257, hsa-miR-4259, hsa-miR-4262, hsa-miR-4263, hsa-miR-4270, hsa-miR-4271, hsa-miR-4272, hsa-miR-4273, hsa-miR-4275,
hsa-miR-4276, hsa-miR-4278, hsa-miR-4279, hsa-miR-4280, hsa-miR-4282, hsa-miR-4284, hsa-miR-4286, hsa-miR-4287, hsa-miR-429, hsa-miR-4291, hsa-miR-4292, hsa-miR-4293, hsa-miR-4294, hsa-miR-4295, hsa-miR-4297, hsa-miR-4299, hsa-miR-4302, hsa-miR-4310, hsa-miR-4311, hsa-miR-4313, hsa-miR-4316, hsa-miR-4317, hsa-miR-4323, hsa-miR-4324, hsa-miR-4325,
hsa-miR-4327, hsa-miR-4328, hsa-miR-433-3p, hsa-miR-4420, hsa-miR-4423-5p, hsa-miR-4430, hsa-miR-4431, hsa-miR-4432, hsa-miR-4433a-3p, hsa-miR-4434, hsa-miR-4436b-3p, hsa-miR-4436b-5p, hsa-miR-4438, hsa-miR-4441, hsa-miR-4447, hsa-miR-4450, hsa-miR-4451, hsa-miR-4453, hsa-miR-4454, hsa-miR-4455, hsa-miR-4457, hsa-miR-4458, hsa-miR-4460, hsa-miR-4463, hsa-miR-4464,
hsa-miR-4465, hsa-miR-4468, hsa-miR-4469, hsa-miR-4470, hsa-miR-4472, hsa-miR-4474-3p, hsa-miR-4478, hsa-miR-448, hsa-miR-4480, hsa-miR-4482-3p, hsa-miR-4482-5p, hsa-miR-4483, hsa-miR-4485-5p, hsa-miR-4487, hsa-miR-4491, hsa-miR-4493, hsa-miR-4494, hsa-miR-4495, hsa-miR-4496, hsa-miR-449a, hsa-miR-449b-3p, hsa-miR-449b-5p, hsa-miR-449c-5p, hsa-miR-4500, hsa-miR-4501,
hsa-miR-4502, hsa-miR-4505, hsa-miR-4506, hsa-miR-4509, hsa-miR-450b-5p, hsa-miR-4512, hsa-miR-4516, hsa-miR-4517, hsa-miR-4518, hsa-miR-4519, hsa-miR-451b, hsa-miR-452-5p, hsa-miR-4522, hsa-miR-4524a-3p, hsa-miR-4524a-5p, hsa-miR-4524b-3p, hsa-miR-4524b-5p, hsa-miR-4525, hsa-miR-4530, hsa-miR-4533, hsa-miR-4534, hsa-miR-4536-5p, hsa-miR-4537, hsa-miR-4538, hsa-miR-4539,
hsa-miR-454-3p, hsa-miR-455-3p, hsa-miR-455-5p, hsa-miR-4632-5p, hsa-miR-4633-3p, hsa-miR-4635, hsa-miR-4636, hsa-miR-4639-3p, hsa-miR-4639-5p, hsa-miR-4643, hsa-miR-4649-3p, hsa-miR-4650-5p, hsa-miR-4652-3p, hsa-miR-4657, hsa-miR-4658, hsa-miR-466, hsa-miR-4665-5p, hsa-miR-4666a-3p, hsa-miR-4667-5p, hsa-miR-4668-5p, hsa-miR-4672, hsa-miR-4676-3p, hsa-miR-4676-5p, hsa-miR-4677-5p, hsa-miR-4680-3p,
hsa-miR-4680-5p, hsa-miR-4684-5p, hsa-miR-4685-3p, hsa-miR-4685-5p, hsa-miR-4694-5p, hsa-miR-4695-3p, hsa-miR-4695-5p, hsa-miR-4699-5p, hsa-miR-4700-3p, hsa-miR-4700-5p, hsa-miR-4701-3p, hsa-miR-4703-5p, hsa-miR-4707-3p, hsa-miR-4708-3p, hsa-miR-4709-3p, hsa-miR-4711-5p, hsa-miR-4712-3p, hsa-miR-4715-3p, hsa-miR-4716-3p, hsa-miR-4719, hsa-miR-4720-3p, hsa-miR-4720-5p, hsa-miR-4722-3p, hsa-miR-4722-5p, hsa-miR-4723-3p,
hsa-miR-4723-5p, hsa-miR-4724-5p, hsa-miR-4725-3p, hsa-miR-4726-3p, hsa-miR-4728-3p, hsa-miR-4728-5p, hsa-miR-4729, hsa-miR-4731-3p, hsa-miR-4731-5p, hsa-miR-4732-5p, hsa-miR-4734, hsa-miR-4735-3p, hsa-miR-4735-5p, hsa-miR-4738-3p, hsa-miR-4739, hsa-miR-4742-5p, hsa-miR-4743-3p, hsa-miR-4744, hsa-miR-4748, hsa-miR-4753-3p, hsa-miR-4753-5p, hsa-miR-4755-3p, hsa-miR-4755-5p, hsa-miR-4756-5p, hsa-miR-4757-5p,
hsa-miR-4758-3p, hsa-miR-4761-5p, hsa-miR-4762-5p, hsa-miR-4763-3p, hsa-miR-4765, hsa-miR-4766-3p, hsa-miR-4768-3p, hsa-miR-4768-5p, hsa-miR-4772-3p, hsa-miR-4772-5p, hsa-miR-4773, hsa-miR-4774-3p, hsa-miR-4775, hsa-miR-4778-3p, hsa-miR-4778-5p, hsa-miR-4780, hsa-miR-4786-3p, hsa-miR-4786-5p, hsa-miR-4789-3p, hsa-miR-4789-5p, hsa-miR-4793-3p, hsa-miR-4793-5p, hsa-miR-4794, hsa-miR-4795-3p, hsa-miR-4796-3p,
hsa-miR-4799-3p, hsa-miR-4799-5p, hsa-miR-4801, hsa-miR-4802-5p, hsa-miR-4803, hsa-miR-4804-3p, hsa-miR-484, hsa-miR-485-5p, hsa-miR-486-5p, hsa-miR-487a-3p, hsa-miR-488-5p, hsa-miR-490-3p, hsa-miR-491-3p, hsa-miR-491-5p, hsa-miR-493-3p, hsa-miR-494-3p, hsa-miR-495-3p, hsa-miR-496, hsa-miR-497-3p, hsa-miR-497-5p, hsa-miR-499b-5p, hsa-miR-5000-5p, hsa-miR-5004-5p, hsa-miR-5006-3p, hsa-miR-5006-5p,
hsa-miR-5007-5p, hsa-miR-5008-5p, hsa-miR-500b-3p, hsa-miR-501-3p, hsa-miR-5010-3p, hsa-miR-5010-5p, hsa-miR-5011-5p, hsa-miR-502-3p, hsa-miR-502-5p, hsa-miR-503-5p, hsa-miR-504-3p, hsa-miR-504-5p, hsa-miR-506-3p, hsa-miR-506-5p, hsa-miR-507, hsa-miR-508-5p, hsa-miR-5088-3p, hsa-miR-5089-5p, hsa-miR-510-5p, hsa-miR-511-3p, hsa-miR-512-3p, hsa-miR-512-5p, hsa-miR-513b-5p, hsa-miR-515-3p, hsa-miR-5189-5p,
hsa-miR-518a-5p, hsa-miR-5191, hsa-miR-5194, hsa-miR-5197-3p, hsa-miR-5197-5p, hsa-miR-519a-3p, hsa-miR-519b-3p, hsa-miR-519c-3p, hsa-miR-519d-3p, hsa-miR-519e-3p, hsa-miR-520a-3p, hsa-miR-520a-5p, hsa-miR-520b-3p, hsa-miR-520c-3p, hsa-miR-520d-3p, hsa-miR-520e-3p, hsa-miR-520f-3p, hsa-miR-520f-5p, hsa-miR-520g-3p, hsa-miR-520h, hsa-miR-525-5p, hsa-miR-526b-3p, hsa-miR-527, hsa-miR-532-3p, hsa-miR-539-5p,
hsa-miR-542-3p, hsa-miR-542-5p, hsa-miR-543, hsa-miR-544a, hsa-miR-545-5p, hsa-miR-548a-5p, hsa-miR-548aa, hsa-miR-548ab, hsa-miR-548ac, hsa-miR-548ad-5p, hsa-miR-548ae-3p, hsa-miR-548ae-5p, hsa-miR-548ag, hsa-miR-548ah-3p, hsa-miR-548ah-5p, hsa-miR-548ai, hsa-miR-548aj-3p, hsa-miR-548aj-5p, hsa-miR-548ak, hsa-miR-548am-3p, hsa-miR-548am-5p, hsa-miR-548ap-3p, hsa-miR-548ap-5p, hsa-miR-548aq-3p, hsa-miR-548aq-5p,
hsa-miR-548ar-5p, hsa-miR-548as-5p, hsa-miR-548au-3p, hsa-miR-548au-5p, hsa-miR-548av-5p, hsa-miR-548aw, hsa-miR-548ay-5p, hsa-miR-548az-5p, hsa-miR-548b-3p, hsa-miR-548b-5p, hsa-miR-548ba, hsa-miR-548bb-3p, hsa-miR-548bb-5p, hsa-miR-548c-3p, hsa-miR-548c-5p, hsa-miR-548d-3p, hsa-miR-548d-5p, hsa-miR-548e-5p, hsa-miR-548f-5p, hsa-miR-548g-5p, hsa-miR-548h-3p, hsa-miR-548h-5p, hsa-miR-548i, hsa-miR-548j-3p, hsa-miR-548j-5p,
hsa-miR-548k, hsa-miR-548l, hsa-miR-548m, hsa-miR-548n, hsa-miR-548o-3p, hsa-miR-548o-5p, hsa-miR-548s, hsa-miR-548t-3p, hsa-miR-548t-5p, hsa-miR-548u, hsa-miR-548v, hsa-miR-548w, hsa-miR-548x-3p, hsa-miR-548x-5p, hsa-miR-548y, hsa-miR-548z, hsa-miR-552-3p, hsa-miR-552-5p, hsa-miR-555, hsa-miR-556-5p, hsa-miR-557, hsa-miR-5579-5p, hsa-miR-558, hsa-miR-5580-3p, hsa-miR-5581-3p,
hsa-miR-5581-5p, hsa-miR-5582-3p, hsa-miR-5583-3p, hsa-miR-5586-3p, hsa-miR-5586-5p, hsa-miR-5587-3p, hsa-miR-5588-3p, hsa-miR-5588-5p, hsa-miR-5589-3p, hsa-miR-5589-5p, hsa-miR-559, hsa-miR-5590-3p, hsa-miR-5591-3p, hsa-miR-561-3p, hsa-miR-562, hsa-miR-564, hsa-miR-567, hsa-miR-5681a, hsa-miR-5684, hsa-miR-5687, hsa-miR-5688, hsa-miR-5690, hsa-miR-5692b, hsa-miR-5692c, hsa-miR-5693,
hsa-miR-5694, hsa-miR-5696, hsa-miR-5697, hsa-miR-5698, hsa-miR-5699-5p, hsa-miR-570-5p, hsa-miR-5701, hsa-miR-5702, hsa-miR-5703, hsa-miR-571, hsa-miR-574-3p, hsa-miR-574-5p, hsa-miR-575, hsa-miR-576-5p, hsa-miR-577, hsa-miR-5787, hsa-miR-579-3p, hsa-miR-582-5p, hsa-miR-583, hsa-miR-585-5p, hsa-miR-586, hsa-miR-590-3p, hsa-miR-595, hsa-miR-597-5p, hsa-miR-602,
hsa-miR-603, hsa-miR-607, hsa-miR-6076, hsa-miR-6077, hsa-miR-6081, hsa-miR-6083, hsa-miR-6086, hsa-miR-6089, hsa-miR-612, hsa-miR-6124, hsa-miR-6125, hsa-miR-6128, hsa-miR-613, hsa-miR-6131, hsa-miR-6132, hsa-miR-6134, hsa-miR-615-3p, hsa-miR-616-5p, hsa-miR-6165, hsa-miR-618, hsa-miR-619-5p, hsa-miR-623, hsa-miR-624-3p, hsa-miR-625-5p, hsa-miR-627-3p,
hsa-miR-629-3p, hsa-miR-630, hsa-miR-633, hsa-miR-635, hsa-miR-636, hsa-miR-640, hsa-miR-641, hsa-miR-642a-3p, hsa-miR-642a-5p, hsa-miR-642b-3p, hsa-miR-643, hsa-miR-646, hsa-miR-6499-3p, hsa-miR-6499-5p, hsa-miR-650, hsa-miR-6500-5p, hsa-miR-6501-5p, hsa-miR-6504-3p, hsa-miR-6504-5p, hsa-miR-6506-5p, hsa-miR-6509-3p, hsa-miR-651-3p, hsa-miR-6510-5p, hsa-miR-6511a-5p, hsa-miR-6511b-5p,
hsa-miR-6512-3p, hsa-miR-6513-3p, hsa-miR-6515-5p, hsa-miR-6516-5p, hsa-miR-658, hsa-miR-661, hsa-miR-662, hsa-miR-663b, hsa-miR-664a-3p, hsa-miR-664a-5p, hsa-miR-664b-3p, hsa-miR-665, hsa-miR-668-3p, hsa-miR-671-3p, hsa-miR-6718-5p, hsa-miR-6720-5p, hsa-miR-6721-5p, hsa-miR-6722-3p, hsa-miR-6727-3p, hsa-miR-6728-3p, hsa-miR-6731-3p, hsa-miR-6731-5p, hsa-miR-6732-5p, hsa-miR-6734-3p, hsa-miR-6735-5p,
hsa-miR-6736-3p, hsa-miR-6736-5p, hsa-miR-6738-5p, hsa-miR-6739-3p, hsa-miR-6741-5p, hsa-miR-6742-3p, hsa-miR-6742-5p, hsa-miR-6744-3p, hsa-miR-6744-5p, hsa-miR-6745, hsa-miR-6746-5p, hsa-miR-6747-3p, hsa-miR-6747-5p, hsa-miR-6752-3p, hsa-miR-6752-5p, hsa-miR-6754-5p, hsa-miR-6756-5p, hsa-miR-6757-3p, hsa-miR-6757-5p, hsa-miR-6758-5p, hsa-miR-6759-3p, hsa-miR-6760-3p, hsa-miR-6760-5p, hsa-miR-6761-5p, hsa-miR-6762-3p,
hsa-miR-6763-5p, hsa-miR-6764-5p, hsa-miR-6765-5p, hsa-miR-6766-5p, hsa-miR-6768-5p, hsa-miR-6769a-3p, hsa-miR-6769b-3p, hsa-miR-6770-5p, hsa-miR-6773-3p, hsa-miR-6774-5p, hsa-miR-6776-5p, hsa-miR-6777-3p, hsa-miR-6778-3p, hsa-miR-6780a-3p, hsa-miR-6780b-3p, hsa-miR-6780b-5p, hsa-miR-6781-3p, hsa-miR-6782-3p, hsa-miR-6783-3p, hsa-miR-6783-5p, hsa-miR-6785-5p, hsa-miR-6789-3p, hsa-miR-6789-5p, hsa-miR-6790-3p, hsa-miR-6790-5p,
hsa-miR-6791-5p, hsa-miR-6792-5p, hsa-miR-6793-3p, hsa-miR-6794-5p, hsa-miR-6795-3p, hsa-miR-6795-5p, hsa-miR-6796-3p, hsa-miR-6796-5p, hsa-miR-6797-3p, hsa-miR-6799-5p, hsa-miR-6801-3p, hsa-miR-6804-5p, hsa-miR-6805-5p, hsa-miR-6806-3p, hsa-miR-6807-5p, hsa-miR-6808-3p, hsa-miR-6808-5p, hsa-miR-6809-3p, hsa-miR-6810-3p, hsa-miR-6811-5p, hsa-miR-6814-5p, hsa-miR-6820-3p, hsa-miR-6821-3p, hsa-miR-6821-5p, hsa-miR-6822-3p,
hsa-miR-6824-5p, hsa-miR-6825-5p, hsa-miR-6826-3p, hsa-miR-6831-3p, hsa-miR-6831-5p, hsa-miR-6832-3p, hsa-miR-6833-3p, hsa-miR-6836-3p, hsa-miR-6836-5p, hsa-miR-6837-5p, hsa-miR-6838-5p, hsa-miR-6840-3p, hsa-miR-6840-5p, hsa-miR-6842-3p, hsa-miR-6842-5p, hsa-miR-6843-3p, hsa-miR-6845-3p, hsa-miR-6846-5p, hsa-miR-6847-5p, hsa-miR-6848-3p, hsa-miR-6848-5p, hsa-miR-6849-3p, hsa-miR-6851-3p, hsa-miR-6851-5p, hsa-miR-6852-3p,
hsa-miR-6852-5p, hsa-miR-6853-5p, hsa-miR-6856-5p, hsa-miR-6859-5p, hsa-miR-6860, hsa-miR-6861-5p, hsa-miR-6864-3p, hsa-miR-6866-3p, hsa-miR-6866-5p, hsa-miR-6867-3p, hsa-miR-6867-5p, hsa-miR-6868-5p, hsa-miR-6870-5p, hsa-miR-6871-3p, hsa-miR-6872-3p, hsa-miR-6873-5p, hsa-miR-6874-5p, hsa-miR-6875-3p, hsa-miR-6878-3p, hsa-miR-6878-5p, hsa-miR-6879-3p, hsa-miR-6879-5p, hsa-miR-6880-5p, hsa-miR-6881-3p, hsa-miR-6881-5p,
hsa-miR-6883-5p, hsa-miR-6884-3p, hsa-miR-6884-5p, hsa-miR-6886-3p, hsa-miR-6887-3p, hsa-miR-6887-5p, hsa-miR-6892-3p, hsa-miR-6893-3p, hsa-miR-6893-5p, hsa-miR-6894-5p, hsa-miR-7-1-3p, hsa-miR-7-2-3p, hsa-miR-7-5p, hsa-miR-7106-5p, hsa-miR-7107-5p, hsa-miR-7108-5p, hsa-miR-7110-3p, hsa-miR-7110-5p, hsa-miR-7111-3p, hsa-miR-7111-5p, hsa-miR-7113-3p, hsa-miR-7113-5p, hsa-miR-7114-3p, hsa-miR-7151-3p, hsa-miR-7151-5p,
hsa-miR-7152-3p, hsa-miR-7154-3p, hsa-miR-7154-5p, hsa-miR-7156-5p, hsa-miR-7157-5p, hsa-miR-7158-5p, hsa-miR-7159-3p, hsa-miR-7159-5p, hsa-miR-7160-5p, hsa-miR-7161-5p, hsa-miR-744-3p, hsa-miR-744-5p, hsa-miR-7515, hsa-miR-759, hsa-miR-760, hsa-miR-761, hsa-miR-764, hsa-miR-765, hsa-miR-766-3p, hsa-miR-767-5p, hsa-miR-769-3p, hsa-miR-7702, hsa-miR-7703, hsa-miR-7843-3p, hsa-miR-7843-5p,
hsa-miR-7847-3p, hsa-miR-7848-3p, hsa-miR-7849-3p, hsa-miR-7852-3p, hsa-miR-7856-5p, hsa-miR-7973, hsa-miR-7977, hsa-miR-802, hsa-miR-8052, hsa-miR-8054, hsa-miR-8055, hsa-miR-8057, hsa-miR-8060, hsa-miR-8062, hsa-miR-8064, hsa-miR-8066, hsa-miR-8071, hsa-miR-8073, hsa-miR-8079, hsa-miR-8080, hsa-miR-8082, hsa-miR-8085, hsa-miR-8089, hsa-miR-8485, hsa-miR-874-3p,
hsa-miR-874-5p, hsa-miR-875-3p, hsa-miR-875-5p, hsa-miR-876-3p, hsa-miR-877-3p, hsa-miR-877-5p, hsa-miR-885-5p, hsa-miR-888-5p, hsa-miR-889-5p, hsa-miR-891a-3p, hsa-miR-892b, hsa-miR-892c-3p, hsa-miR-9-5p, hsa-miR-922, hsa-miR-924, hsa-miR-92a-3p, hsa-miR-92b-3p, hsa-miR-93-3p, hsa-miR-93-5p, hsa-miR-933, hsa-miR-935, hsa-miR-939-3p, hsa-miR-939-5p, hsa-miR-940, hsa-miR-942-5p,
hsa-miR-944, hsa-miR-98-3p, hsa-miR-98-5p, hsa-miR-99a-5p
